# helicase activity

Organism: Sus scrofa
Source: Gene Ontology annotations
Aspect: molecular function
Evidence codes: IBA biological aspect of ancestor; IEA electronic annotation

Catalysis of the reaction: ATP + H2O = ADP + phosphate, to drive the unwinding of a DNA or RNA helix.

Genes annotated directly: enables, IEA (26):
IGHMBP2, HELZ, DNA2, TWNK, BLM, BRIP1, RTEL1, RECQL5, UPF1, HELZ2, MCM5, MCM3, DDX21, MOV10, SETX, SNRNP200, ERCC2, WRN, DDX50, ZNFX1, AQR, RECQL, ZGRF1, DDX11, RECQL4,
ASCC3

Genes annotated directly: enables, IBA (11):
DHX15 DHX16 DHX32 DHX33 DHX34 DHX35 DHX37 DHX57 DQX1 TDRD9 YTHDC2

Further genes annotated to more specific terms (82):
DHX29, DHX9, RAD50, MCM9, RAD54L2, DDX19B, DDX27, MCM4, DDX6, TDRD12, MCM7, DDX54, DDX20, A0A287A1E6, XRCC5, DDX5, DDX49, DHX38, EIF4A2, DSCC1, DDX59, DDX3X, RFC4, DDX55, MCM6,
DHX58, DHX30, EIF4A1, RFC3, DDX4, SUPV3L1, NAV2, DDX56, DDX24, CHD8, HELQ, LOC100524144, DDX17, HFM1, DDX46, CHD1L, POLQ, DDX41, F1SV16, PIF1, DHX36, EIF4A3, DHX8, DHX40, MCM2,
DDX31, ERCC3, ERCC6L, DDX51, DDX53, WRNIP1, DDX18, MCM8, CHTF18, RFC2, MTREX, RUVBL2, DDX28, SKIC2, DDX52, DDX1, DDX39A, HELB, DDX47, XRCC6, RIGI, FBH1, DDX42, MRE11, DDX25,
FANCM, G3BP1, RUVBL1, IFIH1, DDX39B, DDX43, DDX23

Identifier: GO:0004386
Synonyms: ATP-dependent helicase activity
Parent terms: is a nucleic acid conformation isomerase activity; is a catalytic activity, acting on a nucleic acid; is a ATP-dependent activity
Child terms with annotated genes: DNA helicase activity (53); RNA helicase activity (68); DNA/RNA helicase activity (6)
